Disease: Depressive episode, unspecified
Species: Homo sapiens
Database: DisGeNET, all sources
UMLS: C0349217
Class: Mental or Behavioral Dysfunction

Score 0.3 or more (2):
S100A10, HPSE

Score below 0.1, mostly text-mined (25):
BDNF SLC6A4 ECT CRP IL6 ADORA2A APOE CLTA CRHR1 ESR1 GFAP GUCY2D NOS1 NOS2 PRKCA PRKCD PTPRC STAR TACR1 TRD TLR2 TLR4 VEGFA GLRX3 TARDBP
